Organism: Homo sapiens
Source: ChEA3 tissue library, breast
Content: genes co-expressed with the factor in samples of this tissue

Co-expressed genes (300):
CENPUP1, SALL4P5, RP11-846F4.6, DAZAP2P1, IGLCOR22-2, RP3-407E4.4, LUC7L, GS1-388B5.5, UBA52P5, RP11-261B23.1, OR2W5, PAWRP1, IPPKP1, RP11-359P18.8, OR2G2, VGLL2, OR9G9, RP11-31H15.2, THAP7, RP11-64C12.9, RP11-357G3.1, TBC1D3P6, GEMIN2P1, TRMT112P7, DUX4L12,
RP11-85L21.5, POU5F1P2, DNAJC19P2, ASCL5, AZIN2, EEF1DP8, PIK3R5, RFKP1, CSTP1, RP11-368M16.5, AC092568.1, AP000350.7, H2ACP1, OR6C3, SPATA3, COX11P1, RP11-453D16.1, SLC47A1P1, AHCYP4, RP11-260A9.1, RP11-468E2.6, RPS12P27, SRIP1, KRTAP23-1, ZFYVE9P2,
LRRC14, CDK2AP2P2, OR13C6P, NPFF, MARK2P14, RP5-1025A1.2, RP11-34H11.3, CTD-2509G16.1, GJD3, IGHVII-31-1, RP11-5P18.11, ABT1P1, OR7G1, CH17-248H7.3, CCKAR, CEACAMP3, IGLV3-30, IGHVII-30-1, OR1L8, GPR88, AP000457.2, SNX18P27, CRIPTOP7, UBQLN4P1, RP11-332G1.1,
OR1M4P, RP11-218C23.1, ITGB7, MTCO2P24, OR10G3, AC104389.32, HAND1, RP11-793H13.10, PRLHR, RP11-314A15.2, FMO8P, RP11-59K5.1, MTND1P26, SAPCD2P2, TMEM247, OR2G6, CHCHD2P8, RP4-657M3.2, BUB1B-PAK6, H2AZP1, OR5M12P, AC006499.3, SPHKAP, TREHP1, PCDHA2,
VDAC2P3, TNP1, GS1-388B5.4, RP11-467D10.2, AC018641.7, GGN, HTR6, EEF1GP7, RP11-73M18.11, RP11-438F14.10, RP11-326L9.2, OR2S1P, RP11-876N24.1, MTCO1P51, SPMIP10, PDX1, Z84721.4, TRBVB, RPS2P28, RP5-879K22.1, RP11-123G9.1, RP11-812E19.5, KLK1, WI2-2334D6.1, CDRT15P1,
CAP1P2, RPL7P43, MAF, RP11-379K17.2, HCRTR1, REG3A, ENTR1P2, MYH7, RP1-31B8.1, IFT70A, SPATA31D2P, RP11-467H10.1, RP11-340I6.4, IFNWP2, RSPO3, SLC22A2, SMARCD1, ANKRD54P1, PEX16, RP11-670N15.2, RP11-74M13.6, OR8J3, NIPA2P5, KLHL18, CIMAP2,
CTD-2269E23.3, CCR9, CROCCP1, DUX4, FRMD1, ATP6V1G1P3, OR2W4P, RHBDL3, MYBBP1A, RP11-677O4.4, CTF1, ANHX, ITLN2, CAPNS1P1, C5orf52, GLULP6, RP11-259G18.1, SLC35G4, HIRAP1, SLC6A21P, CHRNA6, RP11-367O10.1, TUBA3GP, ZDHHC19, PCDHA12,
OGFOD2, RPL7AP65, PGAM1P2, GUCY2F, RP11-613F7.1, PTGES3P4, CHCHD2P4, DND1P1, LL0XNC01-116E7.1, BTG1P1, BCRP4, RP5-837I24.1, AP000349.1, AP000349.2, RP11-3M1.3, RP5-1119A7.11, IGHV5-78, CTBP2P6, GRID2, ZNF513, SCGN, PCDHA8, NAGPA, RP5-1121H13.1, MTND4P1,
DRC2, RP11-764I5.1, RP11-536C10.12, RP11-368M16.9, XXBAC-B33L19.10, POM121L14P, CCL3P1, HMGN2P35, RP1-137F1.3, AC004069.1, GRP, RBM17P2, SAPCD2P4, RP11-12A20.7, NIFKP9, OR4G1P, AC005014.5, NMRK2, RP11-958J22.2, NUP210P2, TNIP2, RPL35AP19, RP1-28C20.1, RP1-172N19.4, IQCF5,
FAM182B, NPM1P2, MAST4, RP11-93I21.2, ZFP3, RP11-30M20.1, RP11-22N12.2, ELFN1, SGCZ, PCDHA9, PRDM12, GORAB, LL0XNC01-221F2.2, SCMH1, MMP11, THRAP3P1, KLHL22, PRLH, CLEC4M, MYNN, RP11-385N17.3, STX1B, CTB-23I7.2, SMAD7, MUL1,
FAM90A20, MTCO2P33, RP11-123N4.4, RP11-85D18.1, HNRNPDP2, AP001258.5, SLC35E1P1, RP11-145O15.2, KATNBL1P1, RP11-471N19.1, OR8V1P, RP1-20I3.3, LCE1E, GPR79P, RP11-737G21.1, RP11-692C24.3, TTC39DP, IFNA8, PABPN1L, CTD-2192J16.20, TRBV1, S100A7P3, DUSP2, SNRPCP11, TRIM15,
TCEA1P3, IGKV1OR2-1, THEMIS3P, YJU2, ADAMTS14, RP11-536C10.11, AC027612.4, RP11-432M8.17, IGLV3-32, KCNIP3, RAB19, GPS2P2, RP11-184B22.2, CDK2AP2, LA16C-60G3.7, FCF1P8, TMEM202, MRPS10P2, LPCAT2BP, GRIN3A, RP11-753G20.2, CH507-9B2.2, RP11-96J15.1, TMCO5B, OR5C1

Transcription factor: ASCL4 (achaete-scute family bHLH transcription factor 4)
